# GOBP_L_CYSTEINE_TRANSPORT

Organism: Mus musculus
Source: MSigDB 2026.2.Mm, GO biological process

L-cysteine transport

Members (5):
Mfsd12 Nfe2l1 Slc1a1 Slc1a2 Slc7a11

Exact source: GO:0042883
